Gene set: negative regulation of secretion by cell
Species: Homo sapiens
Database: Harmonizome dataset GO Biological Process Annotations 2023
Description: Any process that stops, prevents or reduces the frequency, rate or extent of secretion by cell. (Gene Ontology, GO_1903531)
Link: http://amigo.geneontology.org/amigo/term/GO_1903531
Set type: biological process
Association: gene-biological process associations from curated gene annotations
Measurement: association by literature curation

Genes (41):
- ADTRP (androgen dependent TFPI regulating protein)
- ANXA1 (annexin A1)
- APOE (apolipoprotein E)
- CHGA (chromogranin A)
- CYP51A1 (cytochrome P450 family 51 subfamily A member 1)
- DPH3 (diphthamide biosynthesis 3)
- DRD2 (dopamine receptor D2)
- DRD3 (dopamine receptor D3)
- DRD4 (dopamine receptor D4)
- ERP29 (endoplasmic reticulum protein 29)
- FGF23 (fibroblast growth factor 23)
- GRM7 (glutamate metabotropic receptor 7)
- HMGCR (3-hydroxy-3-methylglutaryl-CoA reductase)
- HRH3 (histamine receptor H3)
- HTR1B (5-hydroxytryptamine receptor 1B)
- IL11 (interleukin 11)
- IL12A (interleukin 12A)
- IL12B (interleukin 12B)
- IL1RAPL1 (interleukin 1 receptor accessory protein like 1)
- INS (insulin)
- LIF (LIF interleukin 6 family cytokine)
- LILRB1 (leukocyte immunoglobulin like receptor B1)
- NOTCH1 (notch receptor 1)
- OSM (oncostatin M)
- PNKD (PNKD metallo-beta-lactamase domain containing)
- RHBDF1 (rhomboid 5 homolog 1)
- RHBDF2 (rhomboid 5 homolog 2)
- RSAD2 (radical S-adenosyl methionine domain containing 2)
- SERGEF (secretion regulating guanine nucleotide exchange factor)
- SLC30A1 (solute carrier family 30 member 1)
- SMCR8 (SMCR8-C9orf72 complex subunit)
- SNCA (synuclein alpha)
- STXBP6 (syntaxin binding protein 6)
- SYT11 (synaptotagmin 11)
- SYT4 (synaptotagmin 4)
- TNFRSF1A (TNF receptor superfamily member 1A)
- TNFRSF1B (TNF receptor superfamily member 1B)
- TRH (thyrotropin releasing hormone)
- VAMP3 (vesicle associated membrane protein 3)
- VAMP8 (vesicle associated membrane protein 8)
- WDR41 (WD repeat domain 41)
